Set: Histamine
Species: Homo sapiens
Database: Harmonizome dataset CTD Gene-Chemical Interactions
Description: A 1H-imidazol-4-yl group substituted at position C-4 by a 2-aminoethyl group. (Chemical Entities of Biological Interest Ontology, CHEBI_18295)
Link: http://ctdbase.org/detail.go?type=chem&acc=D006632
Set type: chemical
Association: gene-chemical associations by manual literature curation
Measurement: association by literature curation

Genes (75):
- ALOX5AP (arachidonate 5-lipoxygenase activating protein)
- VIP (vasoactive intestinal peptide)
- CDKN1B (cyclin dependent kinase inhibitor 1B)
- NGF (nerve growth factor)
- SST (somatostatin)
- HRH1 (histamine receptor H1)
- HDC (histidine decarboxylase)
- HRH4 (histamine receptor H4)
- UCP2 (uncoupling protein 2)
- HRH2 (histamine receptor H2)
- NFKB1 (nuclear factor kappa B subunit 1)
- CCND1 (cyclin D1)
- ITGA2 (integrin subunit alpha 2)
- IL10 (interleukin 10)
- IL1B (interleukin 1 beta)
- SLC18A2 (solute carrier family 18 member A2)
- GHRL (ghrelin and obestatin prepropeptide)
- IL18 (interleukin 18)
- HRH3 (histamine receptor H3)
- EDN1 (endothelin 1)
- IL4 (interleukin 4)
- TAC1 (tachykinin precursor 1)
- EGFR (epidermal growth factor receptor)
- CD40 (CD40 molecule)
- CSF2 (colony stimulating factor 2)
- CCL2 (C-C motif chemokine ligand 2)
- KNG1 (kininogen 1)
- IL12B (interleukin 12B)
- SOD1 (superoxide dismutase 1)
- BCR (BCR activator of RhoGEF and GTPase)
- IL6 (interleukin 6)
- IL16 (interleukin 16)
- IL12A (interleukin 12A)
- IFNG (interferon gamma)
- RELA (RELA proto-oncogene, NF-kB subunit)
- PRKAA2 (protein kinase AMP-activated catalytic subunit alpha 2)
- CAT (catalase)
- TNF (tumor necrosis factor)
- NTF3 (neurotrophin 3)
- GUSB (glucuronidase beta)
- F3 (coagulation factor III, tissue factor)
- PRKAA1 (protein kinase AMP-activated catalytic subunit alpha 1)
- AOC1 (amine oxidase copper containing 1)
- NOS2 (nitric oxide synthase 2)
- ICAM1 (intercellular adhesion molecule 1)
- KCNQ3 (potassium voltage-gated channel subfamily Q member 3)
- ALOX5 (arachidonate 5-lipoxygenase)
- KCNQ2 (potassium voltage-gated channel subfamily Q member 2)
- CDKN1A (cyclin dependent kinase inhibitor 1A)
- MAPK1 (mitogen-activated protein kinase 1)
- ADCYAP1 (adenylate cyclase activating polypeptide 1)
- CXCL8 (C-X-C motif chemokine ligand 8)
- HNMT (histamine N-methyltransferase)
- SLC18A1 (solute carrier family 18 member A1)
- MUC5AC (mucin 5AC, oligomeric mucus/gel-forming)
- CD80 (CD80 molecule)
- ADRB2 (adrenoceptor beta 2)
- AMBP (alpha-1-microglobulin/bikunin precursor)
- STK11 (serine/threonine kinase 11)
- FGF1 (fibroblast growth factor 1)
- IL2 (interleukin 2)
- CALCA (calcitonin related polypeptide alpha)
- PTPRC (protein tyrosine phosphatase receptor type C)
- ABL1 (ABL proto-oncogene 1, non-receptor tyrosine kinase)
- GAST (gastrin)
- SLC22A3 (solute carrier family 22 member 3)
- IL5 (interleukin 5)
- MMP1 (matrix metallopeptidase 1)
- PCNA (proliferating cell nuclear antigen)
- MAPK3 (mitogen-activated protein kinase 3)
- CDK2 (cyclin dependent kinase 2)
- AQP5 (aquaporin 5)
- CD14 (CD14 molecule)
- CHRM3 (cholinergic receptor muscarinic 3)
- PTGS1 (prostaglandin-endoperoxide synthase 1)
